Organism: Homo sapiens
Source: miEAA, miRPathDB Reactome mature

microRNAs (3):
hsa-miR-3171, hsa-miR-6886-3p, hsa-miR-938

microRNA set: Ion transport by P-type ATPases
